Organism: Homo sapiens
Source: Harmonizome dataset COSMIC Cell Line Gene Mutation Profiles
Set type: cell line
Association: gene-cell line associations by mutation of gene in cell line
Measurement: gene mutation by data aggregation

Genes (528):
ZCCHC14, DLG3, PROM1, ADAM10, ANK1, SCD, FRYL, ZNF878, METAP1D, ROBO2, ELAVL3, GRIN2A, GORAB, TBC1D9, PAX7, PLPP7, ZFHX4, COX16, ABCC9, RANBP2, PDE4DIP, KIF12, MORC3, BAHCC1, RAD50,
COX18, RNF10, LAPTM4B, ZNF793, CEP350, OR51H1, ABL1, CRYBG1, EFNB2, CNTN6, GPR65, PIGG, CACNA1C, ATRIP, DPT, ABCA13, RNF169, RBM12B, BIRC2, OR1J1, STK25, HLA-C, SLC7A2, SORL1, IGHV1OR21-1,
AMMECR1, EGLN1, VPS13A, COL15A1, TRAPPC8, POTEA, CD22, VPS13B, KIR3DL2, CYP21A2, SLC12A7, WDR72, RBM4, PRF1, TAFA3, PITPNM1, ARHGAP21, C9, CFAP65, INSM1, TSGA10, SLC25A41, LEO1, TMEM131, RUFY1,
FCGBP, UBXN1, TRIM48, ZBTB21, AMMECR1L, LRCH4, SMCHD1, HTR3A, EXOC3, TMEM131L, DDX25, HOXA9, EPC2, TPTE, ORC5, CHD5, TTC27, APOBEC3F, IGHMBP2, PRAMEF1, COG2, HOXA11, LRRK2, CSK, ARHGAP15,
MYO10, KCNC4, CTSW, TLX3, ATRX, POGK, FAM149B1, DUSP12, ANXA9, TSC1, MSN, MYOM2, HTR3B, KIAA1210, ATP9B, FRMPD4, SLC5A6, TSHZ3, MYOF, ARHGEF40, POM121C, PROS1, EXOC6, FLG, POT1,
ITPR1, NCAM2, MAZ, ENPP4, LMAN1L, KRTAP13-1, GIPC2, SPTBN1, ZNF98, ADAMTS19, CAST, CCL20, CENPF, DAAM2, EPB41L4B, RAB25, ST8SIA1, SLC26A4, FAM9C, ACP1, E2F8, SIGLEC12, DNAH14, STK32B, L3MBTL1,
RBM20, SPATA6, ABCA9, PLD5, TNFRSF8, LINGO4, SFRP1, SPATA31F1, ESPL1, UTP20, DMXL2, PDZD8, COL14A1, ANK3, OR8H1, PPP1CA, FRY, TACC2, GALNT8, TMC6, PRDX3, ANKRD13A, CYP4F11, ANKRD36, ADPGK,
ALS2, CFAP74, KBTBD4, PIK3CG, PDGFA, MAP1A, JCAD, HSPA8, MAP3K15, BOD1L1, PAF1, ADAM2, HRNR, TEX11, OR5T2, TTN, LMO4, HYDIN, PLEKHH2, MEIS3, RAP2B, SLC22A2, DOCK10, ZNF429, ABCA10,
COL17A1, PDYN, TUBGCP3, MAP2, CAPN2, YY2, RIPOR1, VDR, MAPT, PCSK2, MXI1, RARB, ANKRD20A4P, TANC1, CLEC1B, EML2, ATP7B, COL20A1, STOML3, GPC1, CCDC142, RNF7, SETD1A, CHD7, MAP4K4,
LRP4, PODXL, BMS1, PRPF8, PRKAA2, PGM1, SF1, DNAJA4, MUC17, TRIM21, SPATA31D1, TENM4, DST, EXOSC9, HTR3C, SPATA31D4, ASXL1, WLS, UBR5, ZNF513, FYRD1, FPR3, SPP2, TRIM51, VWF,
ZDHHC20, ENPP6, PTPN13, OR6A2, SOS1, DENND2A, ADAP2, CRB1, TET3, LILRB4, MUC1, RTKN, KIR3DX1, CENPE, NPAS2, TAF15, KLHL26, RETSAT, SIPA1L3, HNRNPC, IPO9, SCAF11, NT5C1B, CSMD1, MUC5AC,
OR52J3, TMTC1, IL12RB2, FCN2, INTS10, DGKD, DMBT1, CECR2, LRRC27, RDH14, ODAM, RIMS3, KLF6, CHST12, DAP3, RIF1, DHRS13, WASHC2C, GRIP1, DTX4, CFTR, UNC80, SUSD3, ESR2, GPR84,
TBX20, GAK, DNAH8, RPGRIP1L, NCAPD3, CCDC102B, SLC17A6, SLC3A1, SCNN1A, MINAR1, PDE4A, ADGRG4, SIGLEC10, PARM1, COL24A1, RNF183, SLC9A2, ST18, ABCA5, MIB2, CLEC16A, COL11A1, PHYHD1, RRM2B, DNPEP,
DMD, ZSCAN30, EYS, DSP, ZNF20, LEMD3, GRK7, SLC5A8, MTUS1, AMPD1, DEGS1, ZNF704, TRRAP, CCNB3, CEP162, DNAH5, SENP1, DAAM1, SLC25A46, CDON, OR2A7, ZMYM1, NGFR, PADI1, SLC35B2,
POU5F2, CAND2, CHRNA3, WDFY3, LRP2, SLC27A6, NDST4, WDFY4, FOXD2, HLCS, ATP8A2, DGCR8, BRPF3, SLC1A1, RELB, ORC1, ARID3B, TBC1D31, PDE6A, TRPM5, ADPRS, TP53, KIR2DL3, CYP2A7, CORO7,
USP10, GLRB, MOS, ANKRD18A, ZNF419, RNF123, SLC6A19, AMY2B, AKAP13, ABCA8, PRSS1, MDN1, ROS1, NAALAD2, ANKMY2, CAMK4, PPIP5K2, CLDN12, SLIT2, TRAPPC12, ITGAX, COPB1, P2RX4, FNIP2, THSD7A,
SPEG, TRPM6, SEPTIN9, RGS22, SPARCL1, ELSPBP1, OR5I1, NBPF12, AP4E1, KPTN, TCHH, WDR1, RAB6C, FMN2, NUCLEOLIN, TARBP1, OBSCN, PLEKHG2, PTPRD, DOCK8, MRPL54, PER1, PAIP1, ANGPT2, EVPL,
IFNA13, ERCC2, ESS2, ZMYM4, GPALPP1, BMP7, C5, BIRC6, KIAA1671, OPTC, BRD10, LCORL, PDXDC1, MAMLD1, HTRA1, PMPCA, MAT1A, TULP3, GPR149, DAW1, RPTOR, TUBGCP6, MRPL37, NADK, MKNK1,
CNDP2, MTOR, MUC5B, AP4B1, HOMEZ, FAM90A20, NWD1, ANO7, TMPRSS15, SMPD4, EXO1, CCDC97, HABP2, OR51B4, THNSL2, LPCAT1, KLHDC10, TMEM132C, OAZ1, GSG1, PCSK1, NLRP7, COL22A1, ANGPTL2, RAPSN,
CREB3L4, KIAA0232, OR6M1, HAO2, MMEL1, DMRT3, DNAAF10, GPR82, CDKL2, HCFC2, KRTAP10-6, PPP1R26, BCAT1, AAK1, WDR93, ADCY2, NACAD, CD101, GNAS, CNGA1, ITK, CHAC2, TOP2B, RC3H2, DTX2,
GSX2, ACTG1, URB1, PPP1R16A, CTLA4, CLEC11A, HAO1, HSD17B4, SERPINA3, FUT1, SLC27A5, ABCA3, TMEM92, AKAP11, USP28, LTN1, PNMA8B, NBEAL1, CNNM2, IGSF3, VENTX, RBM43, GRIA1, SKIC3, ABCB6,
OASL, GSTT1, GPATCH3

Set: CAR-1
Human rectal carcinoma cell line. (BRENDA Tissue and Enzyme Source Ontology, BTO_0003131)
